Organism: Homo sapiens
Source: DSigDB
Evidence: text mining of abstracts

Genes named with it (4):
- PPM1K (protein phosphatase, Mg2+/Mn2+ dependent 1K): PMID 22357130, 22069361, 24621109, 22188731, 23524015, 22352412
- IL13 (interleukin 13): PMID 20449526, 22621776, 24174945, 24717638, 24976831, 23815103
- DNAI1 (dynein axonemal intermediate chain 1): PMID 20229134, 22188844, 22345912, 22525390, 22357130, 23524015
- NR3C1 (nuclear receptor subfamily 3 group C member 1): PMID 20603167, 22634227, 23869980, 23878367, 23512537, 24747770

Compound: BECLOMETHASONE DIPROPIONATE
